microRNA set: MSL1
Species: Homo sapiens
Database: miEAA, NPInter mature

microRNAs (36):
hsa-miR-4325, hsa-miR-15b-3p, hsa-miR-3126-3p, hsa-miR-515-3p, hsa-miR-557, hsa-miR-194-3p, hsa-miR-507, hsa-miR-2278, hsa-miR-890, hsa-miR-3065-3p, hsa-miR-424-3p, hsa-miR-7-1-3p, hsa-miR-539-5p, hsa-miR-543, hsa-miR-1236-3p, hsa-miR-449b-3p, hsa-miR-125a-3p, hsa-miR-942-5p, hsa-miR-497-3p, hsa-miR-548x-3p, hsa-miR-4319, hsa-miR-551b-3p, hsa-miR-922, hsa-miR-195-3p, hsa-miR-603,
hsa-miR-423-3p, hsa-miR-3121-3p, hsa-miR-374b-3p, hsa-miR-450b-3p, hsa-miR-6838-5p, hsa-miR-16-1-3p, hsa-miR-3163, hsa-miR-544b, hsa-miR-15a-3p, hsa-miR-125b-1-3p, hsa-miR-103b
